Compound: GNF-PF-1731
Species: Homo sapiens
Database: DGIdb

Targets (5):
- BAZ2B (bromodomain adjacent to zinc finger domain 2B): DTC
- EHMT2 (euchromatic histone lysine methyltransferase 2): DTC
- FEN1 (flap structure-specific endonuclease 1): DTC
- GNAS (GNAS complex locus): DTC
- KDM4A (lysine demethylase 4A): DTC
